senile cataract
Xenopus laevis, Alliance of Genome Resources disease annotations

A cataract that is characterized by thickening and loss of transparency of the lens with age progression, caused by a multifactorial etiology related to aging.

Identifier: DOID:9669
Synonyms: age-related cataract
Parent terms: is a cataract; is a Diseases of the Aged
Child terms with annotated genes: nuclear senile cataract (1)
Evidence codes: IEA electronic annotation

Associated genes (17):
- atm.L (ATM serine/threonine kinase L homeolog): implicated via orthology, IEA based on ATM (Hsa)
- cat.2.L (catalase, gene 2 L homeolog): marker via orthology, IEA based on CAT (Hsa)
- cat.2.S (catalase, gene 2 S homeolog): marker via orthology, IEA based on CAT (Hsa)
- cat.3.L (catalase, gene 3 L homeolog): marker via orthology, IEA based on CAT (Hsa)
- cat.3.S (catalase, gene 3 S homeolog): marker via orthology, IEA based on CAT (Hsa)
- cat.L (catalase, gene 1 L homeolog): marker via orthology, IEA based on CAT (Hsa)
- ercc2.L (excision repair cross-complementation group 2 L homeolog): implicated via orthology, IEA based on ERCC2 (Hsa)
- gsr.L (glutathione reductase L homeolog): marker via orthology, IEA based on GSR (Hsa)
- gstm1.S (glutathione S-transferase mu 1 S homeolog): implicated via orthology, IEA based on GSTM1 (Hsa)
- gstp1.L (glutathione S-transferase pi 1 L homeolog): implicated via orthology, IEA based on GSTP1 (Hsa)
- gstt1.L (glutathione S-transferase theta 1 L homeolog): implicated via orthology, IEA based on GSTT1 (Hsa)
- ogg1.L (8-oxoguanine DNA glycosylase L homeolog): implicated via orthology, IEA based on OGG1 (Hsa)
- sirt1.L (sirtuin 1 L homeolog): marker via orthology, IEA based on SIRT1 (Hsa)
- sirt1.S (sirtuin 1 S homeolog): marker via orthology, IEA based on SIRT1 (Hsa)
- wrn.L (Werner syndrome, RecQ helicase-like L homeolog): implicated via orthology, IEA based on WRN (Hsa)
- xrcc1.L (X-ray repair complementing defective repair in Chinese hamster cells 1 L homeolog): implicated via orthology, IEA based on XRCC1 (Hsa)
- xrcc1.S (X-ray repair complementing defective repair in Chinese hamster cells 1 S homeolog): implicated via orthology, IEA based on XRCC1 (Hsa)

Further genes annotated to more specific terms (1):
fto.L
